LRRN2
Homo sapiens, Enrichr library BioPlex 2017

Set type: proteins that physically interact with the named protein or belong to its complex
Resource: http://bioplex.hms.harvard.edu/

Genes (14):
ATF6 ATP1A3 BIRC2 DNAJC18 ETNK1 FBXO11 FGFR1 LARGE2 LRIG3 ST7L TRAF2 TRIM13 USP22 XIAP
